pronucleus
Homo sapiens, Harmonizome dataset GO Cellular Component Annotations 2015

The nucleus of either the ovum or the spermatozoon following fertilization. Thus, in the fertilized ovum, there are two pronuclei, one originating from the ovum, the other from the spermatozoon that brought about fertilization; they approach each other, but do not fuse until just before the first cleavage, when each pronucleus loses its membrane to release its contents. (Gene Ontology, GO_0045120)

Link: http://amigo.geneontology.org/amigo/term/GO:0045120
Set type: cellular component

Genes (17):
- AKAP8 (A-kinase anchoring protein 8)
- AURKA (aurora kinase A)
- BLM (BLM RecQ like helicase)
- CBX1 (chromobox 1)
- CCNA2 (cyclin A2)
- CENPF (centromere protein F)
- DPPA3 (developmental pluripotency associated 3)
- EED (embryonic ectoderm development)
- EZH2 (enhancer of zeste 2 polycomb repressive complex 2 subunit)
- HSF1 (heat shock transcription factor 1)
- NCAPD2 (non-SMC condensin I complex subunit D2)
- RAD50 (RAD50 double strand break repair protein)
- RIF1 (replication timing regulatory factor 1)
- SLC2A1 (solute carrier family 2 member 1)
- TBP (TATA-box binding protein)
- TCL1A (TCL1 family AKT coactivator A)
- TET3 (tet methylcytosine dioxygenase 3)
